# GO0008440 inositol 1 4 5 trisphosphate 3 kinase activity

Organism: Mus musculus
Source: miEAA, miRWalk GO mature

microRNAs (3):
mmu-miR-149-5p mmu-miR-340-5p mmu-miR-541-5p
